# LOPINAVIR

Organism: Homo sapiens
Source: Probes & Drugs

Targets (19):
- ZMPSTE24 (zinc metallopeptidase STE24): biochemical pActivity 4.74
- KCNH2 (potassium voltage-gated channel subfamily H member 2): biochemical pActivity 5.07
- ABCG2 (ATP binding cassette subfamily G member 2 (JR blood group)): cellular pActivity 5.12
- TBXA2R (thromboxane A2 receptor): cellular pActivity 5.2
- PGR (progesterone receptor): biochemical pActivity 4.8
- SCN5A (sodium voltage-gated channel alpha subunit 5): cellular pActivity 4.74
- ABCC3 (ATP binding cassette subfamily C member 3): cellular pActivity 4.68
- ABCB11 (ATP binding cassette subfamily B member 11): biochemical pActivity 4.76; cellular pActivity 4.76
- ADORA3 (adenosine A3 receptor): biochemical pActivity 4.7
- REP: biochemical pActivity 4.93
- ABCC4 (ATP binding cassette subfamily C member 4 (PEL blood group)): cellular pActivity 4.33
- HTR2B (5-hydroxytryptamine receptor 2B): cellular pActivity 5.18
- ADRA1A (adrenoceptor alpha 1A): biochemical pActivity 5.24
- OPRM1 (opioid receptor mu 1): biochemical pActivity 4.61
- CYP3A4 (cytochrome P450 family 3 subfamily A member 4): biochemical pActivity 6.0
- RORC (RAR related orphan receptor C): biochemical pActivity 4.9
- CHRM1 (cholinergic receptor muscarinic 1): cellular pActivity 4.89
- ERVW-4 (endogenous retrovirus group W member 4): inhibitor; biochemical pActivity 9.68; drug target
- ABCB1 (ATP binding cassette subfamily B member 1): cellular pActivity 5.38
